GO term: bitter taste receptor activity
Species: Rattus norvegicus
Database: Gene Ontology annotations
Description: Combining with soluble bitter compounds to initiate a change in cell activity. These receptors are responsible for the sense of bitter taste.
Identifier: GO:0033038
Parent terms: is a taste receptor activity
Aspect: molecular function
Evidence codes: IBA biological aspect of ancestor; IEA electronic annotation; ISO sequence orthology

Genes annotated directly (1):
- Tas2r106 (taste receptor, type 2, member 106): enables, IEA; ISO

Genes annotated directly: enables, IEA; IBA (15):
- Tas2r103 (taste receptor, type 2, member 103)
- Tas2r129 (taste receptor, type 2, member 129)
- Tas2r123 (taste receptor, type 2, member 123)
- Tas2r140 (taste receptor, type 2, member 140)
- Tas2r134 (taste receptor, type 2, member 134)
- Tas2r125 (taste receptor, type 2, member 125)
- Tas2r117 (taste receptor, type 2, member 117)
- Tas2r143 (taste receptor, type 2, member 143)
- Tas2r110 (taste receptor, type 2, member 110)
- Tas2r109 (taste receptor, type 2, member 109)
- Tas2r124 (taste receptor, type 2, member 124)
- Tas2r102 (taste receptor, type 2, member 102)
- Tas2r7l (taste receptor type 2 member 7-like)
- Tas2r113 (taste receptor, type 2, member 113)
- Tas2r120 (taste receptor, type 2, member 120)

Genes annotated directly: enables, IEA (6):
Tas2r107 Tas2r114 Tas2r13 Tas2r104 LOC147995099 Tas2r105

Genes annotated directly: enables, IEA; IBA; ISO (11):
Tas2r137, Tas2r130, Tas2r136, Tas2r139, Tas2r144, Tas2r108, Tas2r119, Tas2r138, Tas2r116, Tas2r121, Tas2r118

Shown not to apply (3):
- Tas2r135 (taste receptor, type 2, member 135): enables, ISO
- Tas2r131 (taste receptor, type 2, member 131): enables, ISO
- Tas2r126 (taste receptor, type 2, member 126): enables, ISO
